Organism: Homo sapiens
Source: Enrichr library DisGeNET
Set type: genes associated with a disease
Resource: https://www.disgenet.org

Genes (11):
- ATP13A2 (ATPase cation transporting 13A2)
- BDNF (brain derived neurotrophic factor)
- DAAM2 (dishevelled associated activator of morphogenesis 2)
- HMBS (hydroxymethylbilane synthase)
- HSPA4 (heat shock protein family A (Hsp70) member 4)
- HSPA8 (heat shock protein family A (Hsp70) member 8)
- HTR2C (5-hydroxytryptamine receptor 2C)
- IL1RN (interleukin 1 receptor antagonist)
- PARK7 (Parkinsonism associated deglycase)
- PREP (prolyl endopeptidase)
- PTPN22 (protein tyrosine phosphatase non-receptor type 22)

Gene list: Psychotic episodes
